Gene set: PMC8052442-41420 2021 456 MOESM9 ESM.xlsx-Table S3 CDK1 substrates-Gene Names CDK1
Species: Homo sapiens
Database: Enrichr library Rummagene kinases
Study: PMC8052442
Set type: gene sets mined from supplementary tables of open-access papers
Resource: https://rummagene.com/

Genes (86):
- CDCA5 (cell division cycle associated 5)
- OGFR (opioid growth factor receptor)
- RAD9A (RAD9 checkpoint clamp component A)
- STMN1 (stathmin 1)
- PYCR2 (pyrroline-5-carboxylate reductase 2)
- ELAVL1 (ELAV like RNA binding protein 1)
- SAMHD1 (SAM and HD domain containing deoxynucleoside triphosphate triphosphohydrolase 1)
- HMGA1 (high mobility group AT-hook 1)
- LMNA (lamin A/C)
- IRS2 (insulin receptor substrate 2)
- FOXK2 (forkhead box K2)
- VGLL4 (vestigial like family member 4)
- RB1 (RB transcriptional corepressor 1)
- SPAG5 (sperm associated antigen 5)
- TP53 (tumor protein p53)
- HNRNPK (heterogeneous nuclear ribonucleoprotein K)
- HMGCS1 (3-hydroxy-3-methylglutaryl-CoA synthase 1)
- ADD1 (adducin 1)
- VCPIP1 (valosin containing protein interacting protein 1)
- MPLKIP (M-phase specific PLK1 interacting protein)
- NIFK (nucleolar protein interacting with the FHA domain of MKI67)
- CUEDC2 (CUE domain containing 2)
- PDS5B (PDS5 cohesin associated factor B)
- TCOF1 (treacle ribosome biogenesis factor 1)
- NUP98 (nucleoporin 98 and 96 precursor)
- PTPN2 (protein tyrosine phosphatase non-receptor type 2)
- DNM1L (dynamin 1L)
- PAICS (phosphoribosylaminoimidazole carboxylase and phosphoribosylaminoimidazolesuccinocarboxamide synthase)
- BRCA1 (BRCA1 DNA repair associated)
- NUCLEOLIN (nucleolin multifunctional protein)
- AAK1 (AP2 associated kinase 1)
- TOP2A (DNA topoisomerase II alpha)
- AHNAK (AHNAK nucleoprotein)
- SUPT5H (SPT5 homolog, DSIF elongation factor subunit)
- DNMT1 (DNA methyltransferase 1)
- KAT7 (lysine acetyltransferase 7)
- PRC1 (protein regulator of cytokinesis 1)
- RPS6KB1 (ribosomal protein S6 kinase B1)
- CEP55 (centrosomal protein 55)
- NDE1 (nudE neurodevelopment protein 1)
- SRRM2 (serine/arginine repetitive matrix 2)
- BUB1B (BUB1 mitotic checkpoint serine/threonine kinase B)
- SUN1 (Sad1 and UNC84 domain containing 1)
- TP53BP1 (tumor protein p53 binding protein 1)
- POLR1G (RNA polymerase I subunit G)
- KIF11 (kinesin family member 11)
- TK1 (thymidine kinase 1)
- STK3 (serine/threonine kinase 3)
- GIGYF2 (GRB10 interacting GYF protein 2)
- RECQL4 (RecQ like helicase 4)
- HIF1A (hypoxia inducible factor 1 subunit alpha)
- ORC6 (origin recognition complex subunit 6)
- XPO1 (exportin 1)
- PI4KB (phosphatidylinositol 4-kinase beta)
- NUMA1 (nuclear mitotic apparatus protein 1)
- RPS3 (ribosomal protein S3)
- POLR2A (RNA polymerase II subunit A)
- ATR (ATR checkpoint kinase)
- DUT (deoxyuridine triphosphatase)
- RNMT (RNA guanine-7 methyltransferase)
- VIM (vimentin)
- PALLD (palladin, cytoskeletal associated protein)
- EEF1D (eukaryotic translation elongation factor 1 delta)
- RSF1 (remodeling and spacing factor 1)
- FLNA (filamin A)
- LIG1 (DNA ligase 1)
- EFHD2 (EF-hand domain family member D2)
- LMNB1 (lamin B1)
- SCML2 (Scm polycomb group protein like 2)
- KIFC1 (kinesin family member C1)
- RCC1 (regulator of chromosome condensation 1)
- BAD (BCL2 associated agonist of cell death)
- PIK3C2A (phosphatidylinositol-4-phosphate 3-kinase catalytic subunit type 2 alpha)
- RRM2 (ribonucleotide reductase regulatory subunit M2)
- DLG1 (discs large MAGUK scaffold protein 1)
- ANAPC1 (anaphase promoting complex subunit 1)
- NHERF1 (NHERF family PDZ scaffold protein 1)
- NPM1 (nucleophosmin 1)
- EZH2 (enhancer of zeste 2 polycomb repressive complex 2 subunit)
- MCM7 (minichromosome maintenance complex component 7)
- NUP50 (nucleoporin 50)
- NME1 (NME/NM23 nucleoside diphosphate kinase 1)
- YAP1 (Yes1 associated transcriptional regulator)
- NUCKS1 (nuclear casein kinase and cyclin dependent kinase substrate 1)
- WWTR1 (WW domain containing transcription regulator 1)
- UIMC1 (ubiquitin interaction motif containing 1)
